Organism: Xenopus laevis
Source: Gene Ontology annotations
Aspect: molecular function
Evidence codes: IEA electronic annotation

Genes annotated directly (1):
- tpmt.L: enables, IEA

GO term: thiopurine S-methyltransferase activity
Catalysis of the reaction: S-adenosyl-L-methionine + a thiopurine = S-adenosyl-L-homocysteine + a thiopurine S-methylether.
Identifier: GO:0008119
Parent terms: is a S-methyltransferase activity; is a S-adenosylmethionine-dependent methyltransferase activity
